GO term: UFM1 transferase activity
Species: Rattus norvegicus
Database: Gene Ontology annotations
Description: Catalysis of the transfer of UFM1 from one protein to another via the reaction X-UFM1 + Y = Y-UFM1 + X, where both X-UFM1 and Y-UFM1 are covalent linkages.
Identifier: GO:0071568
Parent terms: is a ubiquitin-like protein transferase activity
Child terms with annotated genes: UFM1 conjugating enzyme activity (1); UFM1 ligase activity (1)
Aspect: molecular function
Evidence codes: IBA biological aspect of ancestor

Genes annotated directly (2):
- Ufc1 (ubiquitin-fold modifier conjugating enzyme 1): enables, IBA
- Ufl1 (Ufm1-specific ligase 1): enables, IBA
